# G protein-coupled bile acid receptor activity

Organism: Bos taurus
Source: Gene Ontology annotations
Aspect: molecular function
Evidence codes: IBA biological aspect of ancestor; IEA electronic annotation

Combining with an extracellular bile acid and transmitting the signal across the membrane by activating an associated G-protein; promotes the exchange of GDP for GTP on the alpha subunit of a heterotrimeric G-protein complex.

Genes annotated directly (1):
- GPBAR1 (G protein-coupled bile acid receptor 1): enables, IBA; IEA

Identifier: GO:0038182
Synonyms: G-protein coupled bile acid receptor activity
Parent terms: is a G protein-coupled receptor activity
